Experiment (factor, PMID, method, cell type, species): SALL4 22934838 CHIPCHIP CD34 HUMAN
Species: Homo sapiens
Database: ChEA3, literature ChIP-seq library
Content: genes bound by the factor in one published ChIP-seq study

Putative targets (1308):
IFT122 DAPK3 RBBP6 HK3 SLC39A7 TMEM33 QRFP MYOC KCNJ3 SLC35A1 EXOG ESYT3 UBP1 BATF3 H2AC6 CST8 MAP4K4 TNPO3 CYP4F8 PDLIM2 STAU2 CEP83 STRA6 PHF7 PSMD5
GPATCH4 TMOD1 CPB2 RASSF5 ARL6IP1 SULF1 WNT8A TMEM168 RXRG MAP2 BAG6 FRMPD1 VWA5A TRO ATP6V1C2 CHST5 PAX3 KIF2B SLC20A1 PRKCQ CRYGC ADIPOR2 LITAF DUS2 UBC
BCAN COMMD9 MYOZ2 IL19 ZNF512 FASTK EBF1 ABCB11 STX7 IFT27 MC2R MAD2L1 SLC67A2 HRH2 NFX1 CD2AP RGS20 CCL2 RBSN DAD1 PEX1 CTNND1 MRPS14 FUT8 P2RY1
SGO2 CD2BP2 HNRNPUL1 COQ9 SLC30A3 MTA3 ANAPC10 OR2L8 ATP5MC3 MTFR2 TEX264 ARHGEF9 KRIT1 H2AC21 CACYBP CSNK1A1 DNAJC30 SELL TMEM14A ZNF432 GTF3C3 TANK CARD11 ZBTB46 ZMYM6
C2orf66 EEF2K OLFML1 ENPP5 NFATC2IP ERVV-1 CNTROB ASB15 AMPH RABGAP1 RNF139 LIMS1 FCRLB NBEA SLCO4C1 PAX7 FBL MEF2C BRINP1 TMTC4 STYK1 SLIT2 VNN3P TEKT2 SLC25A25
LTA CELSR2 ZC3H10 CPD PSMA6 OR1K1 MED19 RORA DOCK8 SELENOK CABP5 NRAS GDNF DDX39A FAM117B NPHS2 VPS13B LMNTD1 ACIN1 RAD23B GPR63 ASPH CLTA LPCAT1 MDH1
PEX11B H4C3 OVGP1 ARHGAP35 IL1RAPL1 MEIS1 SCUBE3 LRRIQ3 UTRN OSR2 SYNCRIP HNRNPK MTNR1A ZNF451 HACL1 NIN OR4K13 HS3ST5 MRPL30 ZNF665 PTPDC1 DNAJB5 PTTG1 PAK1IP1 GABRB1
PHF23 CA5B ZNF691 ACTG2 GTPBP2 ABCE1 HDAC6 RPS23 GMPR2 MEF2A RAMAC LRRN2 CCNB3 TM2D2 ADAP2 TACC1 PRSS23 TXNL4B SIRPB2 BFSP2 ELMOD3 RGS3 CELF3 HTRA2 MSRA
ADGRG6 ELOVL6 MAGEB3 PCK1 MDM4 FYN RAB3C MMP1 GP5 BCAT1 RAB37 OSTF1 FGFR1OP2 S100A14 MRPL50 BEND4 SH3GLB2 GSTM3 PHLDB2 RBMY1A1 SNRPN CRTC1 ZC3H12B NPPB KCNH8
TMEM178A AKAP13 ARHGDIB LAYN PCDHGC5 SPRR4 PRKAG2 HBE1 TARS3 SLN ZBTB1 HNRNPH3 INPP5B PLA2G7 FAS IL17B DHRS9 RREB1 ATG4C SUCLG2 LGI1 MTX2 GARNL3 CAV1 PSD3
UBE2D3 FPGT RNF146 OR2AG1 EVA1A HSPBAP1 PTGS2 IDH3B SF3B4 MRPL32 CSMD2 ESM1 TMEM209 SPHK2 MPPED2 CYB5D1 DCTD CORT BRIP1 H3C12 RPS5 NIM1K FGF10 PIP5K1B TRIM31
TPO KLK15 CDH24 FARS2 PLEKHG3 INPP5F CAMK1G MAPT OLA1 GPR3 PGK2 SUN1 FBP1 CCL1 ARIH1 IER3 SMAD5 ARFGEF1 PPHLN1 DMD TNFRSF10D RWDD3 CSPP1 FOXN2 DTWD1
PHB1 PCMT1 CD1D CYP19A1 DARS2 ZC3H11A PIGA APTX CTSC PLSCR4 TM2D1 NOP2 NFIA DMBT1 LUC7L DENND10P1 DCC EPS8L3 REL RPS27A FNDC3B RGS8 MGLL TRIM7 SERTAD4
HLA-DMB LY6G5B SARS1 HSD17B4 THBS3 SMC3 CMYA5 AQP4 HIP1R AFF3 ZFX GPR21 MDGA1 CCT3 COPS5 FYCO1 KCNMB3 ADAMTSL1 ABCC9 SCRN2 RNF6 RIOK2 CDK5RAP2 NIT2 C1S
DDX42 CRH SMAD9 PRSS8 RPL26 NMD3 RNPC3 FOXP2 N4BP1 ZNF565 BCL7B KRT28 ABHD16A KPTN MAD2L1BP RAB40A OR8D2 ID3 CLDN1 HNRNPLL PLAGL2 COL5A2 SWAP70 BPIFC CELF2
PGC CCDC13 MTUS1 ZNF471 SLC6A13 FAM107B CHRNB3 SERPINB7 ABCA13 PRKD3 CAPZA1 OR10Q1 NDUFV2 BCLAF1 GNAT2 GAN KCND2 TNPO2 SEMA4F SHPRH FABP4 SUPT7L H3-3A CD34 OR2F1
JPH1 ZSCAN20 GYPC NEK9 NISCH LEP ASXL2 GNRHR CHCHD7 TM4SF1 DMXL1 CRIPTO ARID1A MACROH2A1 EXT1 ESPL1 KRT84 SLC24A4 GJA1 GSDME ALG2 CABP1 SYTL2 SGMS1 BYSL
CRYZ COXFA4 VGLL2 ARHGAP18 EAF1 RPS20 UHRF1 NRAP TIMELESS HOXA3 GRHL1 CCDC57 TMED5 PLN EDN1 BICDL1 PPFIBP2 ZNF24 HNF4G HIP1 LGALSL TIE1 UTP15 ID4 SLITRK4
TMC4 PID1 IL20 ACTR6 SPOP ADNP2 CGNL1 SERTAD3 ENTPD1 CDC6 ZC3H12A ATOSB PDE1B CLDN14 PITRM1 BEST4 PATE1 SLC35C1 POLH KRTAP21-1 HAUS8 CARD9 ZFP69B ZNF343 TENT5A
CFAP69 ZNF7 KCNJ1 WDR83OS TREM1 RGMB SEPHS1 USP3 NUDT4 CAPN3 RPL41 CPEB4 PRR7 BSDC1 IGFBP6 SPTBN1 UBTF NOC2L GCNT2 IGFBP7 LARS1 CES5A RFX4 SPATA20 ATXN7L1
HTR2A NUP214 ITGA5 PIP4K2A ARMC2 PHF13 TNFAIP3 SLC31A1 SPON2 WDR41 CISH TSC22D1 NHLH1 AFG3L2 NR3C1 MAPKBP1 NSDHL OR13H1 COL9A2 NFIB GLTP MAGED1 TXNDC17 NDUFB6 PROK2
GALNT18 MYLK NLRP11 TNFSF4 USP12 PDCD6 DPY19L4 KIF20A IGSF9 CSTF2T GNPNAT1 CBR4 NEFL LCP1 LONRF1 LRIG1 SLC16A12 HTRA4 CAND1 EPB41L3 DGUOK AMBRA1 PTPRR ZNF791 TMEM69
SLC16A14 CXXC4 H3C10 OR51E1 RSPH4A CCDC60 RAB11FIP1 PRL TTK TLR2 DDX39B MYL1 SLC7A5 ARL6IP6 TMEM64 MELTF CD163L1 HNRNPA0 AJUBA OR1B1 RNF213 PRPF3 H2AC14 SMTNL2 TIFA
RPL23 FAM81A ENTPD3 MCF2L IER2 LIN37 DEFA5 MCM10 VPS41 CDK19 OR1J4 TMEM35A PF4V1 SCGN NECAP1 ANKRD7 AKAP19 MME LHFPL3 TOR1AIP2 ZNF750 MAP3K13 CYP2F1 ST8SIA4 ORMDL2
SLC23A3 ELP3 AHCYL1 EDNRB B2M STK38 SLC24A3 MYO6 BLVRB KIF25 ADORA3 ARHGAP12 TTLL7 KRTAP13-3 PLA2G4A TRIM39 TSC22D3 RUNX1 PRPH2 FLAD1 H2AC8 ITGB1 PLXDC1 ERCC4 TENM1
RABIF ARL15 AGO1 SNCAIP OCIAD1 PURG IQGAP2 DDB1 FAM133B MBNL1 CSNK2B PDE4B CASP8 CPLX4 BBS5 EPB42 ERVFC1-1 AQP9 SDR16C5 ABCG8 PRDM8 LIPG SFRP4 SERINC5 ECHDC1
BCR ZNF189 LSM3 DDX52 RNF149 NFKBIA SYNPO ZKSCAN5 NDUFA13 RAB8B ABHD2 ZMYM1 GIPC2 RPS11 ARMC8 CRAT TOP2A TMUB2 MAPK8IP1 SP3 ACTN4 SLC25A18 PIP4P2 PLA2G12B SLC39A1
H4C6 RORC PTGFR DNAJC16 NSUN4 EXOC5 OR2AE1 NABP1 INHBA CS SECISBP2L TAC4 PPP2R5C PTEN DPYSL3 SLC35B1 FBXO38 ASPM CDC42BPB SIL1 RBMS1 OR51F2 GNG8 TBC1D22A SLC12A2
AFP WSB2 FGL1 ABCC5 NEK10 H2BC11 GRAP2 SECISBP2 CPT1A CYCS CH25H ANKFY1 CASQ1 ZBTB18 TGM6 MTBP TANC1 HSD17B10 MGST3 ZNF454 ATXN7L2 H1-3 GAS2 MED12 DNER
PSORS1C1 CERS6 PREX1 PEF1 DCP2 FGF17 CAV2 HAPSTR1 ENC1 CTNND2 SLC2A3 SLC8A3 OSBPL9 SAT1 RHCE MITF CEBPZ DGCR8 AIF1 KAT6A ARMC1 HACD3 RNF39 CLDN20 GLRA2
DAB2IP CCDC26 ACOT7 MAP3K7 REP15 OR8H1 ABCF2 ZNF577 MAPKAPK2 STARD13 H3C6 ZNF300 USP49 SMC1B DNAJB14 SLC13A3 TSSK6 GTF2A2 WDR26 CD52 ADAM9 EXOC1 RNF13 TARS2 MOB3C
PRND UPK1B SERPINH1 KRTAP13-1 MLH1 LENEP FBXO15 ADPGK ISL1 SLC41A3 LYSMD3 IGSF6 TMPRSS4 RXRB PSMG1 MEGF10 H2BC4 DRG1 ZNF670 PCNX2 NCOA4 OR2L13 EPB41 ANK3 DEFB118
ITPRIPL1 PRPS1L1 DPP10 DACT1 FNDC5 TMEM184C MED13L TGDS TNNI3K MRPL15 AASDH XPO5 ELF1 PIM1 VASH2 MAP3K12 LRRTM2 HSPB6 SAP30BP TRAPPC12 NUAK2 COL12A1 ABTB3 SLC25A37 CLHC1
CUL3 NDUFA5 RRM1 PAX4 SMC4 RPS15A TAS2R38 STK39 PNMA2 PHTF2 OR51G2 EDEM1 COBL CFH SIRPD ATP5ME IFT74 MTERF4 JAK2 CCDC142 MYO18A NUDT2 NCF2 PER3 ZNF140
DDX28 CDC42EP3 BAG4 EPHB6 NXPE1 IL22RA1 NXPE3 SERPIND1 MTMR11 NAGLU TAF5L SKP2 NCDN MAP3K6 LSM6 LHFPL1 GGPS1 ZNF329 ADAMTS18 MRE11 RUFY3 AMD1 ARHGAP9 ENOX2 RGS19
KLF12 EIF2S3 RESP18 ATP6V1H WSCD1 SRGAP3 FAM43B ELMO1 OR5F1 ERG PTH2R SRRT PADI1 PAQR3 MTX1 SNRPC PCDHAC2 DCAF6 NDUFB5 HMGB2 MORC1 HHEX MAP2K6 ZNF19 VEPH1
OR8B12 ESRRG DLG3 HNRNPU ANK1 MTRFR KCNH5 RBMY1F PCSK6 TMEM87A AGPS KDM3B RPS9 SETD9 OR6C4 FLRT3 OTUD5 VAPB MS4A14 PRIM2 LTO1 FBXL5 GTF2I RAB8A PHF5A
ANKHD1 CXCR5 EGFLAM GPR25 NUP205 DCBLD2 ALDH1L1 RBMY1J ZFHX4 OR10G2 KLHL27 EFHD2 KCNE4 B4GALT4 PPIB BMAL1 NPAT GLDN OR51D1 SLC43A3 GLRA3 GANC RNASE13 MYCBP WFDC12
ZNF148 MYO9A PRSS12 RPS16 UTP18 MEX3B TNF BCL2 EPB41L4A-AS1 PLCXD2 ZNF366 FADS6 YWHAH KDM4A UPP2 NCKAP1L HDHD5 MRPL13 SLC33A1 TBL1XR1 RPL36A CDC37L1 SLC26A2 HYPK CALCA
RBMX CPLX2 B4GALNT3 SLC49A4 WNT16 EAF2 BTN3A3 CCDC183 DYNLRB2 MN1 WDR3 RTTN BRD2 TOP2B ARHGAP5 MGAT3 RBMS3 RTKN2 HLA-DPA1 GLI3 CYBRD1 MASP1 GORAB POLR2D OR2H2
CDCA7L AAAS C2 BMI1 ANKRD37 DHX16 ABCA3 POLQ IKBKE ELL2 IL1B GDAP2 ZNF678 CLIC5 S100A5 RAPGEF1 RNF145 EMP3 ETNK1 OR4K2 FRS2 NDE1 ATP6V1C1 FMNL2 NR1I2
CTNNB1 MRPL47 PTGES3 PANK3 MECOM H1-5 PHYHIP DLL3 RNF19A ELOB TNFRSF21 LEMD1 IFI27L2 ZP2 CEP250 PELO STRIP1 TTC5 RNF121 TMEM196 POLR1C BCL6 RPF1 ZC3H15 STK17B
CRYBG1 ERP44 POFUT1 SORBS2 ETV1 CLIP4 SPATC1 TRIM52 MAP2K3 EZR GNA14 MBNL3 NEK4 GALK2 BCAR3 OLFM3 PLAGL1 CABYR PKIB NRG1 SIX2 SLC2A8 RUNX2 AKTIP VPS45
DNAJC18 PSMA2 EGFL8 SUMO3 ABI3BP MAP3K5 ERN2 BABAM2 PSD4 OR8D4 SH3BGRL2 ANAPC7 PLEKHA8 ORC2 FCAMR PTPN4 EIF4G1 CNOT1 SEC24D LHX6 ZNF334 PSMA1 PCMTD2 WIPF1 ELAC2
PDAP1 PBX1 NDFIP1 ECHDC3 HSPA13 SLAMF9 PSMA5 HSD11B1 PSEN1 AZI2 CNBD1 FGD4 CSRNP1 NEMF CLCN4 CHIT1 KDM1B ZNF607 M6PR RAF1 CXCR4 DNAJC14 EIF3B TACR1 MSMO1
LRRFIP1 CRLF3 VCAN ZMIZ1 GIMAP1 NID1 MITD1 RGS2 NTM KIAA0040 TRIM34 COPS8 MTREX UBB EPM2AIP1 RPL27 PADI6 LPAR6 G2E3 SNX31 CCL27 KLRD1 GNG4 XPNPEP1 ZNF551
LRIT3 SPAG9 USP5 MAPK14 CCR1 ZFAND2B SCN2B FTSJ3 SLC7A2 ACER2 KCNH2 VPS16 USO1 SIN3A CEP85 NTN4 RNF38 KLHL20 TMEM176A PBLD APH1A HOXD9 ASIC4 THUMPD2 GLB1L
ARHGAP11A AGPAT1 GM2A UBAP2 WDR83 HEXA SLC29A1 SOX17 WDR55 ACO2 BOD1 NMBR SLU7 RBMY1E FRMD3 APOL6 ZFP42 TAS2R60 HOPX CREM ATM HADHA OR2Z1 FADS2 SDHB
PITX2 RBM7 F3 EGR2 MMP2 ABL1 CASK TMEM154 COLEC10 PTPA RCL1 CHRNE DRC8 NCOA3 PARP16 HMBS IMMP2L NDP ID2 SLC32A1 IL18RAP CYP3A5 STRIP2 ZNF385D HEPH
TSPO2 ACBD6 POLG SMOC1 CBLL2 IDO1 JPT1 RTN1 RFX3 PCDHGA2 ZNF436 PDCD4 TBC1D10B FKBP8 PDCD1LG2 UBE2U EPC2 THADA CCDC90B OFCC1 DAXX DCT NR4A3 LAMA2 GTF2A1
SIAH2 FEM1C MSL3 HDGFL1 ZKSCAN8 SBSPON NCEH1 OR7D4 OR11L1 FAM24B BPIFA1 EED AGPAT5 RPSA SERPING1 TAL1 IHH TRIM33 UNC50 OXR1 GLG1 ISY1 ADPRH STK17A MFAP3L
PAGE1 TFB1M PINX1 H2BC5 TOMM40 PRELP CREB1 NADK CD44 MACC1 GBF1 SLC29A3 SAMTOR PHF20L1 CRADD HECW1 KCNAB1 MTSS1 BRD8 METTL15 NADK2 BMPER BTC PTPRE BBS12
AXIN2 PROX1 EPDR1 TTLL5 PKD1L1 KCNMB2 PIM2 OR10AD1
